Organism: Drosophila melanogaster
Source: FlyBase phenotype annotations (phenotypic class, or the anatomical structure affected)
Further genes annotated only to more specific terms: 2890

Genes whose perturbation gives this phenotype (2):
- mi (minus): mi<ΔEY22> (somatic clone) PMID:19723762
- RecQ4 (RecQ4 helicase): RecQ4<14> PMID:19572017

Phenotype: cell
Anatomical structure that has as its parts a maximally connected cell compartment surrounded by a plasma membrane.
Identifier: FBbt:00007002
Parent terms: is a anatomical structure
Child terms with annotated genes: germline cell (1012); stem cell (450); syncytium (381); endocrine cell (70); somatic cell (2319)
